microRNA set: GO0018298 protein chromophore linkage
Species: Mus musculus
Database: miEAA, miRWalk GO mature

microRNAs (4):
mmu-miR-30e-5p, mmu-miR-340-5p, mmu-miR-708-5p, mmu-miR-9-5p
